# DIMETHYL YELLOW

Organism: Homo sapiens
Source: DGIdb

Targets (4):
- AHR (aryl hydrocarbon receptor): DTC
- BRCA1 (BRCA1 DNA repair associated): DTC
- EYA2 (EYA transcriptional coactivator and phosphatase 2): DTC
- NFE2L2 (NFE2 like bZIP transcription factor 2): DTC
